# down 4h cisplatin vs ctrl mESC (Mouse) [22006019]

Organism: Mus musculus
Source: Enrichr library SILAC Phosphoproteomics
Set type: proteins whose phosphorylation changes after a perturbation
Resource: http://amp.pharm.mssm.edu/lib/keacommandline.jsp

Genes (535):
KIAA1334, Rundc1, Tinf2, Ccdc136, Bcl2l11, Fyn, Arhgap33, Cmtr1, Nectin2, Parvb, Eif5b, Sipa1l2, Cep128, Cept1, KIAA1090, Brwd1, KRIP1, Fdps, Tns3, Hspa1l, KIAA0351, Ywhaz, Erc1, Dpysl5, Klc4,
Mcm3ap, Actn4, Cd2ap, Kat6a, Arhgap32, KIAA0259, Fbl, MCG23133, Snw1, Cdkn1b, Pcnt, Adcy3, MCG126099, Son, KIAA1551, Mff, Cdk5rap2, Pds5b, Grip1, Rad23b, Ckb, Hsp90b1, Cenpi, Nde1, Nup98,
Map1b, Nup153, Supt5, Arhgap11a, Thap4, Iws1, Fbxl19, TIM13A, Usf2, Syn1, KIAA1757, BC031601, Foxn2, Cavin1, JHDM2C, Cep43, Hspa8, KIAA0981, Abcf1, AL592169.1-001, Crocc, Larp4b, Fam76b, Rpl12, Eif4enif1,
Epb41l3, Bin2, KIAA1582, Cwc22, Dync1h1, Niban1, Tomm70a, Arhgef7, A730008H23Rik, Eml4, KIAA3021, Tent4b, RP23-358I3.5, Pdrg1, DICER, Mcc, Robo1, Mid1ip1, Ubqln4, ANAPC8, HAI2, Irf2bp2, Kpnb1, KIAA0608, Eif2a,
Nans, Aggf1, Mrtfb, Atf7ip, Nol8, Chd3, KIAA0440, Phldb1, Api5, RP23-117B19.7-001, Rfx3, CYP12, Pard3, Sack1g, Tom1, Slx4, Kif23, Pimreg, Mrps5, Arhgap39, Ddx50, Mast2, Cttnbp2nl, KIAA1725, KIAA1522,
Polk, Tjp1, Epha1, Kif16b, Cenpc1, Arhgap22, Etl4, Ivns1abp, AI597479, Shmt2, Nmrk2, Rsrc2, Cep290, Adam7, Rap1gap, Pola2, Atad2, JHDM3B, Edc4, Psen1, Carf, Phldb2, MCG15858, Wdr18, Gigyf1,
Krt8, Esrrb, Sir2l1, Srbd1, Eif1, Zfp638, Rrp15, Adgrl4, Rhod, Pask, Npm3, Cdc27, Prrc2b, Gli2, Mtmr3, Esf1, PTP14, Cwc15, Pkp4, Commd10, MCG114538, Arhgef2, Tut1, KIAA0191, Cobll1,
KIAA0243, Blvrb, Aff1, Mapkbp1, Hdgf, Sox19, Hdac5, RAMA1, Gas2, CENPR, Palm, Sec24d, Cdh1, Kif1b, MCG116076, KIAA1729, Prickle2, Srrm1, Rbm15b, PIG11, Kif13b, Iqch, MLL2, Ccnd3, RP23-458A23.5-001,
KIAA0222, Lin9, Ssx2ip, Rpsa, Kif18b, BC059842, Cip2a, Hira, Phf14, Cep170b, Jpt1, Sap25, Glcci1, KIAA0196, Ehhadh, Nfxl1, Rif1, Ndufs1, Gpr137, Lemd3, Cnnm4, Rapgef2, Esco2, Atrx, Lsr,
Bub3, Xrcc6, Brd8, RP23-33L3.2-009, Slc16a3, Kdm2b, Amer2, Nup35, Safb2, Bgn, Tubb5, Pi4kb, EST1B, Hnrnpk, Rere, Ahctf1, KIAA0169, MCG4235, Zfp106, Cbl, Trerf1, Maco1, Med15, KIAA0235, KIAA1741,
Pde4a, Rabep1, Phox2a, Rabl6, Rps6ka6, Nf1, Natd1, KIAA1980, Frmd4a, Mettl3, Cog3, Brpf1, Caskin2, Cdca8, Gtf3c1, Ube2q2l, Fxr2, Hdgfl2, Dennd1a, Nucleolin, Trp53bp2, Kat5, Psma4, Patj, Zfp263,
KIAA1584, C2cd2, KIAA0720, Usp9y, Rragc, KIAA2037, Mki67, Enkd1, Tubb2b, Dapk1, KIAA2009, Ccdc106, Scyl2, Mapk8, Chtf18, Hells, Cspp1, Tpr, Acss2, Nup133, Ttf1, Dact3, Npm1, Cpap, KIAA1401,
Bltp1, Kat6b, Specc1, Saxo6, Schip1, Bcor, Zfp513, Mapk11, MCG122876, Rc3h1, Cobl, FBP11, Ahdc1, Eps8l2, KIAA0200, Kdm2a, E2f8, Stx6, KIAA0980, Hr, Ibtk, Slc52a3, Pdk1, Myrf, Smad1,
Tardbp, KIAA1457, Atp5f1e, Eno1, Rwdd4a, Rrp1b, Etv4, Ammecr1l, Zbed6, Nfatc4, Ctnna1, KIAA1364, Kank3, Nup107, Picalm, Ripk2, Psmd8, Yap1, Srsf3, Erf, Ahnak2, Cgnl1, Asxl2, AC091465.1-006, KIAA1634,
Set, Map4k4, Lrrc42, Zw10, KIAA1029, Rpl18a, Lmtk2, Nup42, 1700030K09Rik, Trip10, Spag5, Rnf17, Klf3, Hmgn1, LEDGF, Llgl2, Arhgap35, Gtf2i, Zfp185, Lrrc40, Usp31, Gas2l1, Atg9a, Orc1, Kif11,
Gtse1, Eif4ebp1, Clint1, Nop58, Ripor1, Tln2, Ankhd1, Pank2, Usp43, RBAP46, Kif7, Fgd5, Acd, Phip, Rbmxl1, Ptgfrn, Washc2, Bcas3, Numa1, KIAA0199, Pdia6, Aspscr1, Eftud2, Prkci, Clspn,
Mark2, Ctps1, Macf1, Fkbp3, Ddx17, Ripk3, Akap9, Ksr1, Afg2a, Cenpf, Hspbap1, Ankib1, Rfc1, Acacb, Cert1, RP23-443G7.6-010, Ppp3cc, Srcap, 4933427D14Rik, Samd4, Itga3, Fam117b, Terf2, Map1a, Rasip1,
Als2, Pdcd4, Pwwp3a, Pfn1, Atn1, Gp1ba, Bcl9l, Foxn3, Thoc2, Sh3bp4, Helz, Inpp5a, Zdbf2, Rps6kb1, Aunip, Kdm1a, Gm4963, MCG21329, KIAA0170, Zc3h13, Arhgap5, Ulk1, Utf1, Tsc2, 6030458C11Rik,
Ptpn3, Ctnnd1, KIAA0813, Cdca3, Fmod, Rfx7, Cavin2, Add3, Sik2, Gtf3c2, Rb1, Ranbp17, DNCLI1, Luzp1, Lmf1, Fam193b, Nsd1, Abca2, D15ERTD366E, MKIAA1991, Amotl2, Wipf1, KIAA2010, Crtc2, Srsf7,
Ppig, Rpl4, Foxm1, Ik, Usp1, Nrk, Lnpep, RP23-456M3.2-006, Srrm2, Huwe1, KIAA0886, KIAA1495, TOP2, Zwint, Smarca4, Rreb1, Mtmr10, Tet2, Crebbp, Tjp2, Nfrkb, Wdr33, Sntg1, RP23-437L13.2-002, KIAA1083,
Tfeb, KIAA1305, Ccdc25, Lig1, Sec23ip, Ric8b, KIAA1148, Rbm17, Fam169a, Tmem131, Bdkrb2, Phb1, Des, Stim1, Map7, Nln, Fasn, Cdc37, Larp1b, BC010250, Zbtb44, Polr1f, KIAA0929, Eif6, KIAA1516,
Myl1, Poldip3, Mcm10, mct1, Parg, ELF, U2surp, KIAA1151, Jam2, Rfx2

Study: PMID:22006019
